# proteoglycan binding

Organism: Canis lupus familiaris
Source: Gene Ontology annotations
Aspect: molecular function
Evidence codes: IBA biological aspect of ancestor; IEA electronic annotation

Binding to a proteoglycan, any glycoprotein in which the carbohydrate units are glycosaminoglycans.

Genes annotated directly (1):
- FN1 (fibronectin 1): enables, IBA; IEA

Genes annotated directly: enables, IEA (4):
- COMP (cartilage oligomeric matrix protein)
- CTSK (cathepsin K)
- NID1 (nidogen 1)
- CTSS (cathepsin S)

Further genes annotated to more specific terms (11):
- FBLN7 (fibulin 7)
- A0A8I3P1R1
- HPSE (heparanase)
- PTPRC (protein tyrosine phosphatase receptor type C)
- CHRD (chordin)
- APOE (apolipoprotein E)
- LOC119877302 (syntenin-1)
- HPSE2 (heparanase 2 (inactive))
- PLA2G2D (phospholipase A2 group IID)
- PTPRF (protein tyrosine phosphatase receptor type F)
- DAG1 (dystroglycan 1)

Identifier: GO:0043394
Parent terms: is a protein binding; is a carbohydrate derivative binding
Child terms with annotated genes: chondroitin sulfate proteoglycan binding (1); heparan sulfate proteoglycan binding (8); syndecan binding (4)
